Organism: Homo sapiens
Source: Harmonizome dataset COSMIC Cell Line Gene CNV Profiles
Set type: cell line
Association: gene-cell line associations by copy number variation of gene across cell lines
Measurement: copy number variation by microarray

Low copy number (46):
- MIR147A (microRNA 147a)
- HEMK1 (HemK methyltransferase 1, mitochondrial release factors N(5)-glutamine)
- DOCK3 (dedicator of cytokinesis 3)
- CISH (cytokine inducible SH2 containing protein)
- C3orf18 (chromosome 3 open reading frame 18)
- MAPKAPK3 (MAPK activated protein kinase 3)
- MIR4787 (microRNA 4787)
- GNAT1 (G protein subunit alpha transducin 1)
- RBM5 (RNA binding motif protein 5)
- HYAL1 (hyaluronidase 1)
- SEMA3B (semaphorin 3B)
- NAA80 (N-alpha-acetyltransferase 80, NatH catalytic subunit)
- IFRD2 (interferon related developmental regulator 2)
- LSMEM2 (leucine rich single-pass membrane protein 2)
- HYAL3 (hyaluronidase 3)
- GNAI2 (G protein subunit alpha i2)
- SLC38A3 (solute carrier family 38 member 3)
- SEMA3F (semaphorin 3F)
- RBM6 (RNA binding motif protein 6)
- HYAL2 (hyaluronidase 2)
- RASSF1 (Ras association domain family member 1)
- CYB561D2 (cytochrome b561 family member D2)
- TUSC2 (tumor suppressor 2, mitochondrial calcium regulator)
- NPRL2 (NPR2 like, GATOR1 complex subunit)
- TMEM115 (transmembrane protein 115)
- ZMYND10 (zinc finger MYND-type containing 10)
- CACNA2D2 (calcium voltage-gated channel auxiliary subunit alpha2delta 2)
- DSTN (destrin, actin depolymerizing factor)
- OSTF1 (osteoclast stimulating factor 1)
- NMRK1 (nicotinamide riboside kinase 1)
- RRBP1 (ribosome binding protein 1)
- FHOD3 (formin homology 2 domain containing 3)
- BANF2 (BANF family member 2)
- OR52N5 (olfactory receptor family 52 subfamily N member 5)
- SPATA31A6 (SPATA31 subfamily A member 6)
- OR2T11 (olfactory receptor family 2 subfamily T member 11)
- OR2T10 (olfactory receptor family 2 subfamily T member 10)
- CNTNAP3B (contactin associated protein family member 3B)
- ELAVL2 (ELAV like RNA binding protein 2)
- IFNA6 (interferon alpha 6)
- IFNA13 (interferon alpha 13)
- IFNA2 (interferon alpha 2)
- OR52N1 (olfactory receptor family 52 subfamily N member 1)
- IFNA8 (interferon alpha 8)
- IFNA1 (interferon alpha 1)
- IFNE (interferon epsilon)

Gene set: SW780
disease: transitional cell carcinoma (Cell Line Ontology, CLO_0009199)
